Organism: Nakaseomyces glabratus CBS 138
Source: Gene Ontology annotations
Aspect: biological process
Evidence codes: ISO sequence orthology

Genes annotated directly (5):
- PEX1 (AAA family ATPase peroxin 1): acts upstream of or within, ISO PMID:16978390
- PEX15 (Pex15p): acts upstream of or within, ISO PMID:16978390
- PEX22 (ubiquitin-protein transferase activating protein PEX22): acts upstream of or within, ISO PMID:16978390
- PEX4 (E2 ubiquitin-protein ligase peroxin 4): acts upstream of or within, ISO PMID:16978390
- PEX6 (AAA family ATPase peroxin 6): acts upstream of or within, ISO PMID:16978390

GO term: protein import into peroxisome matrix, receptor recycling
The process in which peroxisome targeting sequence receptors dissociates from cargo proteins and are returned to the cytosol.
Identifier: GO:0016562
Synonyms: peroxisome matrix protein import, receptor recycling; protein transport into peroxisome matrix, receptor recycling; receptor recycling during peroxisome matrix protein import; receptor recycling during protein import into peroxisome matrix; receptor recycling during protein transport into peroxisome matrix
Parent terms: is a receptor recycling; part of protein import into peroxisome matrix
